Organism: Xenopus laevis
Source: Gene Ontology annotations
Aspect: molecular function
Evidence codes: IEA electronic annotation

Genes annotated directly (1):
- pir.L (pirin L homeolog): enables, IEA

GO term: quercetin 2,3-dioxygenase activity
Catalysis of the reaction: H+ + O2 + quercetin = 2-(3,4-dihydroxybenzoyloxy)-4,6-dihydroxybenzoate + CO.
Identifier: GO:0008127
Parent terms: is a oxidoreductase activity, acting on single donors with incorporation of molecular oxygen, incorporation of two atoms of oxygen
